GO term: regulation of cytoplasmic translation in response to stress
Species: Escherichia coli K-12
Database: Gene Ontology annotations
Description: Modulation of the frequency, rate or extent of cytoplasmic translation as a result of a stimulus indicating the organism is under stress. The stress is usually, but not necessarily, exogenous (e.g. temperature, humidity, ionizing radiation).
Identifier: GO:1990497
Parent terms: is a regulation of translation in response to stress; is a regulation of cytoplasmic translation
Aspect: biological process
Evidence codes: IMP mutant phenotype

Genes annotated directly (1):
- miaA (tRNA dimethylallyltransferase): acts upstream of or within, IMP PMID:24296670
